Organism: Drosophila melanogaster
Source: FlyBase gene groups

Members (1):
- CG1503 (uncharacterized protein)

Gene group: C48 non-peptidase homologs (C48-NPH)
Identifier: FBgg0001490
Parent terms: subgroup of Cysteine-type non-peptidase homologs (C-NPH); subgroup of Peptidase family c48 (C48)
